Candidiasis
Homo sapiens, Enrichr library PheWeb 2019

Set type: genes mapped to variants associated with a trait
Resource: http://pheweb.sph.umich.edu/

Genes (28):
TMEM132C, NSG2, SCGB2B2, FGFR2, PPFIA4, DNAH2, ZNF599, NUPR2, RUNX1, INF2, MSL2, BCAS3, SHD, TENM4, ADSS1, TRANK1, REXO1L1P, GABBR2, PKN2, ATP6V0D2, PDGFRL, ZNF181, PCDH15, KDM8, ANXA3,
KRABD4, ACAP1, PITX2
